Disease: anterior segment dysgenesis
Species: Danio rerio
Database: Alliance of Genome Resources disease annotations
Description: An eye disease that is characterized by iris hypoplasia, an enlarged or reduced corneal diameter, corneal vascularization and opacity, posterior embryotoxon, corectopia, polycoria, an abnormal iridocorneal angle, ectopia lentis, and anterior synechiae between the iris and posterior corneal surface and is located in the anterior segment of the eye.
Identifier: DOID:0060648
Synonyms: anterior segment anomalies; anterior segment developmental anomaly; anterior segment mesenchymal dysgenesis; anterior segment ocular dysgenesis; ASMD; ASOD
Parent terms: is a monogenic disease; is a sclerocornea; is a syndrome; is a iris disease; is a Eye Abnormalities
Child terms with annotated genes: anterior segment dysgenesis 1 (1); anterior segment dysgenesis 2 (1); anterior segment dysgenesis 3 (2); anterior segment dysgenesis 4 (1); anterior segment dysgenesis 5 (6); anterior segment dysgenesis 6 (1); anterior segment dysgenesis 8 (1)
Evidence codes: IEA electronic annotation; TAS traceable author statement

Associated genes (6):
- cpamd8 (C3 and PZP like alpha-2-macroglobulin domain containing 8): implicated, TAS PMID:32274568
- foxe3 (forkhead box E3): implicated via orthology, IEA based on FOXE3 (Hsa)
- pitx3 (paired-like homeodomain 3): implicated via orthology, IEA based on PITX3 (Hsa), Pitx3 (Mmu)
- tsc1a (TSC complex subunit 1a): implicated via orthology, IEA based on Tsc1 (Mmu)
- tsc1b (TSC complex subunit 1b): implicated via orthology, IEA based on Tsc1 (Mmu)
- vsx1 (visual system homeobox 1 homolog, chx10-like): implicated via orthology, IEA based on VSX1 (Hsa)

Further genes annotated to more specific terms (9):
- pitx2 (paired-like homeodomain 2)
- foxc1a (forkhead box C1a)
- caprin2 (caprin family member 2)
- pax6a (paired box 6a)
- b3glctb (beta 3-glucosyltransferase b)
- cyp1b1 (cytochrome P450 family 1 subfamily B member 1)
- foxc1b (forkhead box C1b)
- b3glcta (beta 3-glucosyltransferase a)
- pax6b (paired box 6b)
